regulation of response to nutrient levels
Mus musculus, Gene Ontology annotations

Any process that modulates the frequency, rate or extent of a response to nutrient levels.

Identifier: GO:0032107
Parent terms: is a regulation of response to stimulus
Regulates: regulates response to nutrient levels
Child terms with annotated genes: regulation of nitrogen utilization (3); regulation of response to food (28); negative regulation of response to nutrient levels (21); positive regulation of response to nutrient levels (7); regulation of carbohydrate utilization (1); regulation of vitamin D receptor signaling pathway (10)
Aspect: biological process
Evidence codes: IEA electronic annotation; ISO sequence orthology

Genes annotated directly (2):
- Gh (growth hormone): involved in, ISO; IEA
- Ghr (growth hormone receptor): involved in, ISO

Further genes annotated to more specific terms (41):
Adcy3, Agrp, Bax, Bbs2, Bbs4, Bcl2, Cartpt, Cck, Cyp27b1, Gcg, Gdf15, Gfral, Ghrl, Ghsr, Gpr45, Kank2, Lep, Mc4r, Med1, Mkks, Mn1, Mtor, Nenf, Npff, Npy,
Nr1h4, Nucb2, Oprm1, Or4m1, Pomc, Ppara, Prkcg, Pyy, Rxra, Rxrb, Snai2, Snw1, Spx, Trim24, Ucn, Vdr
